Organism: Homo sapiens
Source: miEAA, miRPathDB Reactome mature

microRNAs (2):
hsa-miR-206, hsa-miR-4497

microRNA set: Pentose phosphate pathway
